Idiopathic Hypersomnolence
Homo sapiens, Rat Genome Database disease ontology annotations

A sleep disorder of central nervous system origin characterized by prolonged nocturnal sleep and periods of daytime drowsiness. Affected individuals experience difficulty with awakening in the morning and may have associated sleep drunkenness, automatic behaviors, and memory disturbances. This condition differs from narcolepsy in that daytime sleep periods are longer, there is no association with CATAPLEXY, and the multiple sleep latency onset test does not record sleep-onset rapid eye movement sleep. (From Chokroverty, Sleep Disorders Medicine, 1994, pp319-20; Psychiatry Clin Neurosci 1998 Apr:52(2):125-129)

Identifier: DOID:9004735
Synonyms: Idiopathic Central Nervous System Hypersomnolence; Idiopathic CNS Hypersomnolence; Idiopathic Hypersomnia; Idiopathic Hypersomnias
Parent terms: is a recurrent hypersomnia
Evidence codes: IAGP association of genotype and phenotype

Genes annotated directly (2):
- HLA-DQB1 (major histocompatibility complex, class II, DQ beta 1): IAGP PMID:19927159
- HLA-DRB1 (major histocompatibility complex, class II, DR beta 1): IAGP PMID:19927159
